Organism: Xenopus laevis
Source: Alliance of Genome Resources disease annotations
Evidence codes: IEA electronic annotation

Associated genes (1):
- nhlrc1.L (NHL repeat containing E3 ubiquitin protein ligase 1 L homeolog): implicated via orthology, IEA based on NHLRC1 (Hsa)

Disease: Lafora disease 2
A Lafora disease that has material basis in homozygous or compound heterozygous mutation in the NHLRC1 gene, which encodes malin, on chromosome 6p22.
Identifier: DOID:0061211
Synonyms: EPM2B; MELF2; myoclonic epilepsy of Lafora 2; progressive myoclonic epilepsy 2B
Parent terms: is a Lafora disease
